Organism: Homo sapiens
Source: CellMarker 2.0
Tissue: Fetus
Condition: normal

Marker genes (1):
- PECAM1 (platelet and endothelial cell adhesion molecule 1): reported as CD31; experiment (PMID 31474997)

Cell type: Immune cell, Fetus
Cell Ontology: CL:0000738
Papers: Early-Life Compartmentalization of Immune Cells in Human Fetal Tissues Revealed by High-Dimensional Mass Cytometry. Frontiers in immunology 2019 (PMID 31474997)
